Organism: Schizosaccharomyces pombe
Source: Gene Ontology annotations
Aspect: biological process
Evidence codes: IBA biological aspect of ancestor; IDA direct assay; IEA electronic annotation; IMP mutant phenotype; NAS non-traceable author statement; TAS traceable author statement

Genes annotated directly (9):
- bch1 (ChAPs family protein): involved in, IMP PMID:34349749
- cfr1 (CHS5-like protein Cfr1): involved in, IMP PMID:34349749
- cnb1 (calcineurin regulatory subunit B): involved in, NAS PMID:25081204; TAS PMID:25081204
- cta4 (P-type calcium transport ATPase Cta4): involved in, IMP PMID:16394583; IBA
- msy1 (MS ion channel protein 1): involved in, IMP PMID:22910366; IBA
- msy2 (MS ion channel protein 2): involved in, IMP PMID:22910366; IBA
- pmc1 (P2 type calcium transporting P-type ATPase Pmc1): involved in, IMP PMID:16928959; IBA; IEA
- ppb1 (calcium-dependent serine/threonine protein phosphatase calcineurin catalytic subunit Ppb1): involved in, NAS PMID:25081204; TAS PMID:25081204
- prz1 (calcineurin-responsive transcription factor Prz1): involved in, IDA PMID:12637524; IMP PMID:21811607

Genes annotated directly: involved in, IBA (7):
cta5, SPOM_SPCC1672.11C, cta3, vcx1, sst1, SPOM_SPAC3A12.06C, pmr1

Complexes and other annotated entities (1):
- Calcineurin complex: involved in, NAS PMID:25081204

Further genes annotated to more specific terms (4):
bxi1, gdt1, SPOM_SPBC2G5.01, gdt2

GO term: intracellular calcium ion homeostasis
A homeostatic process involved in the maintenance of a steady state level of calcium ions within a cell.
Identifier: GO:0006874
Synonyms: cellular calcium ion homeostasis
Parent terms: is a intracellular monoatomic cation homeostasis; is a calcium ion homeostasis
Child terms with annotated genes: Golgi calcium ion homeostasis (2); endoplasmic reticulum calcium ion homeostasis (2)
